Gene group: Cytochrome P450 family 17 (CYP17)
Species: Homo sapiens
Database: HGNC gene groups
Identifier: HGNC group 1008
Parent terms: subgroup of Cytochrome P450s (CYP)

Members (1):
- CYP17A1 (cytochrome P450 family 17 subfamily A member 1)
